GO term: oxidoreductase activity, acting on metal ions, oxygen as acceptor
Species: Homo sapiens
Database: Gene Ontology annotations
Description: Catalysis of an oxidation-reduction in which the oxidation state of metal ion is altered and oxygen acts as an electron acceptor.
Identifier: GO:0016724
Parent terms: is a oxidoreductase activity, acting on metal ions
Child terms with annotated genes: ferroxidase activity (8)
Aspect: molecular function
Evidence codes: IDA direct assay

Genes annotated directly (1):
- CP (ceruloplasmin): enables, IDA (has input copper(1+)) PMID:14623105

Further genes annotated to more specific terms (7):
HEPH, FTHL17, FTH1P19, HEPHL1, FXN, FTMT, FTH1
